poly(A) RNA polymerase activity
Mus musculus, Gene Ontology annotations

Catalysis of the reaction: ATP + RNA(n) = diphosphate + RNA(n)-3'-adenine ribonucleotide. The primer may be an RNA or DNA fragment, or oligo(A) bearing a 3'-OH terminal group.

Identifier: GO:1990817
Synonyms: polynucleotide adenylyltransferase activity; RNA adenylating enzyme; RNA adenyltransferase activity; RNA adenylyltransferase activity
Parent terms: is a adenylyltransferase activity
Aspect: molecular function
Evidence codes: EXP inferred from experiment; IBA biological aspect of ancestor; IDA direct assay; IEA electronic annotation; IMP mutant phenotype; ISA sequence alignment; ISO sequence orthology; ISS sequence or structural similarity

Genes annotated directly (8):
- Papola (poly (A) polymerase alpha): enables, IDA PMID:18084034; IDA PMID:18281463; IDA PMID:19224921; IEA; 3 more
- Papolb (poly (A) polymerase beta (testis specific)): enables, IEA; IBA; ISS PMID:11150526; ISA PMID:11319863
- Tent2 (terminal nucleotidyltransferase 2): enables, EXP PMID:15070731; IMP (has input RNAcentral:URS000075A502_10090; part of target-directed miRNA degradation; has input RNAcentral:URS000075B8A8_10090; part of target-directed miRNA degradation) PMID:29887379; IEA; ISS; 2 more
- Tent4a (terminal nucleotidyltransferase 4A): enables, IEA; ISS; IBA
- Tent5a (terminal nucleotidyltransferase 5A): enables, IMP PMID:33882302; IEA; IBA; ISO
- Tent5c (terminal nucleotidyltransferase 5C): enables, IMP PMID:28931820; EXP PMID:34048638; IEA; ISS; 2 more
- Tent5d (terminal nucleotidyltransferase 5D): enables, IEA; IBA; ISO
- Tut1 (terminal uridylyl transferase 1, U6 snRNA-specific): enables, IEA; ISS; ISO

Genes annotated directly: enables, IEA; ISS; IBA; ISO (4):
Tent5b, Mtpap, Papolg, Tent4b
